Organism: Mus musculus
Source: Gene Ontology annotations
Aspect: biological process
Evidence codes: IGI genetic interaction; IMP mutant phenotype

Genes annotated directly (4):
- Hes1 (hes family bHLH transcription factor 1): acts upstream of or within, IGI with Hes3 PMID:11500373; IMP (occurs in rostral neuropore) PMID:8543157
- Sox5 (SRY (sex determining region Y)-box 5): acts upstream of or within, IMP PMID:18215621
- Hes3 (hes family bHLH transcription factor 3): acts upstream of or within, IGI with Hes1 PMID:11500373
- Nr2e1 (nuclear receptor subfamily 2, group E, member 1): acts upstream of or within, IMP (occurs in telencephalon) PMID:15385616

Further genes annotated to more specific terms (1):
Ascl1

GO term: regulation of timing of neuron differentiation
The process controlling the activation and/or rate at which a relatively unspecialized cell acquires features of a neuron.
Identifier: GO:0060164
Parent terms: is a regulation of neuron differentiation; is a regulation of timing of cell differentiation
Child terms with annotated genes: regulation of timing of subpallium neuron differentiation (1)
